male urethral gland bud
Mus musculus, Alliance of Genome Resources curated wild-type expression

The male urethral gland bud (ugbud) (TS:24-TS:26). Numerous epithelial urethral glands bud from the epithelium of the pelvic urethra. Part of the urethra of male and pelvic urethra of male. Subdivided into anterior and posterior male urethral gland bud (in the male only). In males, anterior male urethral gland buds are also a part of ventral epithelial bud of male, because at early stages, they cannot be distinguished from ventral prostate buds. These two gland types both express the early prostate marker, Nkx3-1.  Edar and Wnt10b mRNA staining intensity can be used to separate prostatic gland buds (High Edar and Wnt10b mRNA expression) from urethral gland buds (Low to not detectable Edar and Wnt10b mRNA) in male mice during development. At TS:27, develop into urethral gland of male pelvic urethra.

Identifier: EMAPA:36425
Parent terms: part of urethra of male; part of pelvic urethra of male
Aspect: anatomical structure

Genes expressed here (1):
- Nkx3-1 (NK3 homeobox 1): (TS26, RNA in situ) PMID:22898663
